Phenotype: increased renal glomerulus basement membrane thickness
Species: Rattus norvegicus
Database: Rat Genome Database, Mammalian Phenotype annotations
Description: increased width of the layer of extracellular matrix that lies between the endothelium of the glomerular capillaries and the podocytes of the inner or visceral layer of the Bowman capsule
Identifier: MP:0011409
Synonyms: GBM thickening; thick renal glomerulus basement membrane; thickened renal glomerulus basement membrane
Parent terms: is a abnormal renal glomerulus basement membrane thickness

Genes whose perturbation gives this phenotype (2):
- Col4a5 (collagen type IV alpha 5 chain): PMID:34675305
- Lepr (leptin receptor): PMID:30278832
